BTG1
Homo sapiens, Harmonizome dataset Pathway Commons Protein-Protein Interactions

B-cell translocation gene 1, anti-proliferative. This gene is a member of an anti-proliferative gene family that regulates cell growth and differentiation. Expression of this gene is highest in the G0/G1 phases of the cell cycle and downregulated when cells progressed through G1. The encoded protein interacts with several nuclear receptors, and functions as a coactivator of cell differentiation. This locus has been shown to be involved in a t(8;12)(q24;q22) chromosomal translocation in a case of B-cell chronic lymphocytic leukemia. [provided by RefSeq, Oct 2008] (NCBI Entrez Gene Database, 694)

Link: http://www.ncbi.nlm.nih.gov/gene/694
Set type: interacting protein
Association: protein-protein associations from low-throughput or high-throughput protein-protein interaction data
Measurement: association by data aggregation

Genes (27):
- BTRC (beta-transducin repeat containing E3 ubiquitin protein ligase)
- CCNA2 (cyclin A2)
- CDK2 (cyclin dependent kinase 2)
- CNOT7 (CCR4-NOT transcription complex subunit 7)
- CNOT8 (CCR4-NOT transcription complex subunit 8)
- CUL1 (cullin 1)
- FBXL3 (F-box and leucine rich repeat protein 3)
- FBXL5 (F-box and leucine rich repeat protein 5)
- FBXW11 (F-box and WD repeat domain containing 11)
- FBXW2 (F-box and WD repeat domain containing 2)
- FBXW7 (F-box and WD repeat domain containing 7)
- HNF4A (hepatocyte nuclear factor 4 alpha)
- HOXB9 (homeobox B9)
- JUN (Jun proto-oncogene, AP-1 transcription factor subunit)
- LIG4 (DNA ligase 4)
- MYOD1 (myogenic differentiation 1)
- MYOG (myogenin)
- PRMT1 (protein arginine methyltransferase 1)
- RARA (retinoic acid receptor alpha)
- RNF181 (ring finger protein 181)
- SKP1 (S-phase kinase associated protein 1)
- SKP2 (S-phase kinase associated protein 2)
- THRA (thyroid hormone receptor alpha)
- THRB (thyroid hormone receptor beta)
- TUBA1A (tubulin alpha 1a)
- UBC (ubiquitin C)
- XRCC6 (X-ray repair cross complementing 6)
